# hsa-miR-196a-5p

Organism: Homo sapiens
Source: Harmonizome dataset MiRTarBase microRNA Targets
Set type: microRNA
Association: target gene-microRNA associations from low-throughput or high-throughput microRNA targeting studies
Measurement: association by data aggregation

Genes (222):
ABT1, ACTB, AHSA1, ANXA1, ANXA7, APP, ARHGAP28, ATG16L1, ATG9A, ATP1A1, ATP6V1B2, BACH1, BCL11A, BCORL1, BCS1L, BIN3, BRMS1L, BUB1, CANX, CARNMT1, CASP3, CCDC47, CCND1, CCND2, CCNE2,
CCNT2, CDKN1B, CEMIP2, CEP120, CKAP2L, CNOT11, COPS3, CPD, CPEB3, DFFA, DNTTIP2, DYRK2, ECHDC1, EEF2, EIF2B4, EIF2S3, ENAH, EPHA7, ESPL1, ETV3, EWSR1, FERRY3, FKTN, FLNA, FOXJ3,
FOXO1, FRS2, FXR2, GGA3, GID8, GLMN, GLTP, GLUL, GMFB, GOT2, GRIK4, GSTK1, H2BC3, H4C15, HAND1, HAUS6, HMOX1, HOXA5, HOXA7, HOXB7, HOXB8, HOXC8, HOXD8, HUWE1, IFNGR1,
IGDCC4, IGF1R, IGF2BP1, IGF2BP3, IPO5, ITGAV, KATNAL1, KCTD1, KIF18B, KLHL7, KMT2C, KPNA5, KRT5, LBR, LGR4, LIN28B, LLGL1, LRP2, LRRC41, LSM14A, LSM3, LYRM2, MAP3K21, MAP4, MED12,
MED13, MIEF1, MPP2, MRPL35, MSL3, MT-ATP6, MT-CO3, MT-ND4, MT-ND4L, MT-ND5, MTRF1L, MYCBP2, NAP1L4, NDFIP1, NEMP1, NHLRC3, NKAPD1, NKX6-1, NOTCH2, NR2F6, NR4A1, NRBP1, NRDE2, NRXN1, NUP50,
OAT, OGFRL1, PALLD, PATL1, PCGF3, PDCD4, PDE6D, PEX13, PGAM1, PHC3, PNP, POLR2D, POTEG, PROSER1, PROSER3, PRPF8, PRUNE2, PSMC3, PSMD8, RAB21, RAB29, RAB31, RAD9A, RALGPS2, RANBP9,
RASSF7, RBMX, RDH10, RDH11, REEP2, RFC2, RFX5, RPS2, RPUSD2, RTL8C, RUFY2, S100A9, SAP18, SAR1B, SBF1, SBNO1, SCN11A, SH3GL3, SKI, SLC10A7, SLC20A1, SLC25A17, SLC30A6, SLC6A8, SMARCAD1,
SMC3, SNRPD1, SPATA2, SPEN, SPRR2C, SPRYD4, SRP9, SRRT, STK40, SYT9, SYVN1, TAB2, TAF15, TIMM23, TMEM135, TMEM161B, TMX2, TP53RK, TRA2B, TRAP1, TRAPPC9, TRPC3, TSKU, TSPAN12, TUBA1B,
TUBB, TUT4, U2AF2, UBE2C, UBE2Z, UQCRC2, USP19, USP24, UTP25, VCF1, VCL, VCP, VDAC2, VDAC3, ZBTB24, ZBTB6, ZFP64, ZNF354B, ZNF398, ZNF529, ZNF581, ZNF763

Link: http://mirtarbase.mbc.nctu.edu.tw/php/detail.php?mirtid=MIRT000219
